# Antisocial Personality Disorder

Organism: Homo sapiens
Source: Enrichr library DisGeNET
Set type: genes associated with a disease
Resource: https://www.disgenet.org

Genes (30):
- ADH1B (alcohol dehydrogenase 1B (class I), beta polypeptide)
- ALDH2 (aldehyde dehydrogenase 2 family member)
- ALLC (allantoicase)
- ANK3 (ankyrin 3)
- ANKK1 (ankyrin repeat and kinase domain containing 1)
- ATN1 (atrophin 1)
- AVP (arginine vasopressin)
- BDNF (brain derived neurotrophic factor)
- COL25A1 (collagen type XXV alpha 1 chain)
- CSF2 (colony stimulating factor 2)
- CYP2E1 (cytochrome P450 family 2 subfamily E member 1)
- DBH (dopamine beta-hydroxylase)
- DRD2 (dopamine receptor D2)
- EXT1 (exostosin glycosyltransferase 1)
- FLT4 (fms related receptor tyrosine kinase 4)
- GABRA2 (gamma-aminobutyric acid type A receptor subunit alpha2)
- HARS1 (histidyl-tRNA synthetase 1)
- HGS (hepatocyte growth factor-regulated tyrosine kinase substrate)
- HTR1B (5-hydroxytryptamine receptor 1B)
- HTR2A (5-hydroxytryptamine receptor 2A)
- LAMC2 (laminin subunit gamma 2)
- MAOA (monoamine oxidase A)
- MAOB (monoamine oxidase B)
- NTRK2 (neurotrophic receptor tyrosine kinase 2)
- OXT (oxytocin/neurophysin I prepropeptide)
- OXTR (oxytocin receptor)
- PKD2L1 (polycystin 2 like 1, transient receptor potential cation channel)
- SLC6A4 (solute carrier family 6 member 4)
- SNAP25 (synaptosome associated protein 25)
- SRSF5 (serine and arginine rich splicing factor 5)
